# Crohn disease

Organism: Rattus norvegicus
Source: miEAA, MNDR mature

microRNAs (2):
rno-miR-147, rno-miR-205
